iModulon: ArcA-1 iModulon
Species: Escherichia coli K-12 MG1655
Database: iModulonDB, dataset precise278
Regulator: ArcA
Function: Anaerobic response
Category: Energy Metabolism
Overlap with the known regulon: precision 66%, recall 7%
Method: independent component analysis of an RNA expression compendium
Expression variance explained: 0.00%

Member genes:
- pdhR (b0113): DNA-binding transcriptional dual regulator PdhR [Transcription]
- gcd (b0124): quinoprotein glucose dehydrogenase [Carbohydrate transport and metabolism]
- fixB (b0042): putative electron transfer flavoprotein FixB [Energy production and conversion]
- prpR (b0330): DNA-binding transcriptional dual regulator PrpR [Transcription]
- mhpR (b0346): DNA-binding transcriptional activator MhpR [Transcription]
- cyoD (b0429): cytochrome bo3 ubiquinol oxidase subunit 4 [Energy production and conversion]
- cyoC (b0430): cytochrome bo3 ubiquinol oxidase subunit 3 [Energy production and conversion]
- cyoB (b0431): cytochrome bo3 ubiquinol oxidase subunit 1 [Energy production and conversion]
- cyoA (b0432): cytochrome bo3 ubiquinol oxidase subunit 2 [Energy production and conversion]
- ylaC (b0458): putative inner membrane protein [Function unknown]
- borD (b0557): DLP12 prophage; prophage lipoprotein BorD [Function unknown]
- dcuC (b0621): anaerobic C4-dicarboxylate transporter DcuC [Inorganic ion transport and metabolism]
- sdhC (b0721): succinate:quinone oxidoreductase, membrane protein SdhC [Energy production and conversion]
- sdhD (b0722): succinate:quinone oxidoreductase, membrane protein SdhD [Energy production and conversion]
- sdhA (b0723): succinate:quinone oxidoreductase, FAD binding protein [Energy production and conversion]
- sdhB (b0724): succinate:quinone oxidoreductase, iron-sulfur cluster binding protein [Energy production and conversion]
- bssR (b0836): regulator of biofilm formation [Function unknown]
- ybjM (b0848): putative inner membrane protein [Function unknown]
- phoH (b1020): ATP-binding protein PhoH [Signal transduction mechanisms]
- dadA (b1189): D-amino acid dehydrogenase [Amino acid transport and metabolism]
- dadX (b1190): alanine racemase 2 [Amino acid transport and metabolism]
- puuA (b1297): glutamate-putrescine ligase [Amino acid transport and metabolism]
- puuD (b1298): gamma-glutamyl-gamma-aminobutyrate hydrolase [Function unknown]
- ynaJ (b1332): DUF2534 domain-containing protein YnaJ [Function unknown]
- ydcI (b1422): putative DNA-binding transcriptional repressor YdcI [Transcription]
- lsrG (b1518): (4S)-4-hydroxy-5-phosphonooxypentane-2,3-dione isomerase [Function unknown]
- ydgC (b1607): GlpM family protein [Function unknown]
- astC (b1748): succinylornithine transaminase [Amino acid transport and metabolism]
- yeaC (b1777): conserved protein YeaC [Function unknown]
- msrB (b1778): methionine sulfoxide reductase B [Post-translational modification, protein turnover,and chaperones]
- yejG (b2181): protein YejG [Function unknown]
- mqo (b2210): malate:quinone oxidoreductase [Energy production and conversion]
- glpA (b2241): anaerobic glycerol-3-phosphate dehydrogenase subunit A [Energy production and conversion]
- glpB (b2242): anaerobic glycerol-3-phosphate dehydrogenase subunit B [Energy production and conversion]
- ndk (b2518): nucleoside diphosphate kinase [Nucleotide transport and metabolism]
- trxC (b2582): reduced thioredoxin 2 [Post-translational modification, protein turnover,and chaperones]
- kgtP (b2587): alpha-ketoglutarate:H(+) symporter [Amino acid transport and metabolism]
- yqeI (b2847): putative transcriptional regulator YqeI [Transcription]
- yqeJ (b2848): protein YqeJ
- glcC (b2980): DNA-binding transcriptional dual regulator GlcC [Transcription]
- kefG (b3351): protein required for KefB activity [Function unknown]
- glpD (b3426): aerobic glycerol 3-phosphate dehydrogenase [Energy production and conversion]
- ugpA (b3452): sn-glycerol 3-phosphate ABC transporter membrane subunit UgpA [Carbohydrate transport and metabolism]
- ugpB (b3453): sn-glycerol 3-phosphate ABC transporter periplasmic binding protein [Inorganic ion transport and metabolism]
- dctA (b3528): C4 dicarboxylate/orotate:H(+) symporter [Energy production and conversion]
- lldP (b3603): lactate/glycolate:H(+) symporter LldP [Energy production and conversion]
- yigI (b3820): putative thioesterase YigI [Secondary metabolites biosynthesis, transport, and catabolism]
- fdoG (b3894): formate dehydrogenase O subunit alpha [Energy production and conversion]
- sthA (b3962): soluble pyridine nucleotide transhydrogenase [Energy production and conversion]
- mntS (b4705): small protein MntS
